Disease: Deformity of spine
Species: Homo sapiens
Database: DisGeNET, all sources
UMLS: C0575157
Class: Anatomical Abnormality

Score 0.1 to 0.3 (20):
CHAT, COL5A2, COL13A1, MYO9A, SLC18A3, SLC25A1, SNAP25, VAMP1, LARGE1, GNE, POMT1, KAT6B, GMPPB, POMT2, GDAP1, SLC5A7, FKRP, MGME1, SYT2, AGRN

Score below 0.1, mostly text-mined (38):
SMS, RSS, EOS, IS1, AR, ARSD, BMP2, CHI3L1, CORD1, GABPA, GCH1, GJB1, GPER1, HLA-B, IDH2, LRP2, MPZ, NFE2L2, PMP22, PXMP2, TBX6, TGFB1, TNF, TSC1, TP63,
TNFSF14, IQGAP1, CCL26, MCF2L, PLA2G15, PART1, BNC2, ACSS2, PIEZO2, ACCS, B3GALT6, POC5, MIR363
